GO term: regulation of protein processing
Species: Sus scrofa
Database: Gene Ontology annotations
Description: Any process that modulates the frequency, rate or extent of protein processing, a protein maturation process achieved by the cleavage of a peptide bond or bonds within a protein.
Identifier: GO:0070613
Synonyms: regulation of protein maturation by peptide bond cleavage
Parent terms: is a regulation of proteolysis; is a regulation of protein maturation
Regulates: regulates protein processing
Child terms with annotated genes: regulation of plasminogen activation (9); positive regulation of protein processing (12); negative regulation of protein processing (9); regulation of protein processing in phagocytic vesicle (1)
Aspect: biological process
Evidence codes: IEA electronic annotation

Genes annotated directly (3):
- RNF139 (ring finger protein 139): involved in, IEA
- CLN3 (CLN3 lysosomal/endosomal transmembrane protein, battenin): involved in, IEA
- PRSS37 (serine protease 37): involved in, IEA

Further genes annotated to more specific terms (21):
- RHBDD1 (rhomboid domain containing 1)
- CTSZ (cathepsin Z)
- MELTF (melanotransferrin)
- TMEM98 (transmembrane protein 98)
- GAS1 (growth arrest specific 1)
- PLGRKT (plasminogen receptor with a C-terminal lysine)
- THBS1 (thrombospondin 1)
- MYH9 (myosin heavy chain 9)
- F12 (coagulation factor XII)
- CLEC3B (C-type lectin domain family 3 member B)
- ANXA2 (annexin A2)
- LRRK2 (leucine rich repeat kinase 2)
- BAG2 (BAG cochaperone 2)
- SUFU (SUFU negative regulator of hedgehog signaling)
- TNP2 (transition protein 2)
- ACP4 (acid phosphatase 4)
- NKD2 (NKD inhibitor of WNT signaling pathway 2)
- TNP1 (transition protein 1)
- CHAC1 (ChaC glutathione specific gamma-glutamylcyclotransferase 1)
- SERPINE1 (serpin family E member 1)
- SERPINE2 (serpin family E member 2)
